Td2 neuroblast
Drosophila melanogaster, FlyBase phenotype annotations (phenotypic class, or the anatomical structure affected)

Neuroblast 2 of the dorsal tritocerebrum. It displays serial homology to NB5-3 (Urbach et al., 2016). It delaminates in early embryonic stage 10 (Urbach et al., 2016).

Identifier: FBbt:00005971
Parent terms: is a dorsal tritocerebral neuroblast

Genes whose perturbation gives this phenotype (1):
- vnd (ventral nervous system defective): vnd<6> (embryonic stage 11) PMID:17038517
